Organism: Mus musculus
Source: Enrichr library MGI Mammalian Phenotype 2017
Set type: genes associated with a phenotype

Genes (13):
- Acer1 (alkaline ceramidase 1)
- C8ORF44-SGK3
- Flg (filaggrin)
- Foxn1 (forkhead box N1)
- Gata3 (GATA binding protein 3)
- Gsdma3 (gasdermin A3)
- Krt75 (keratin 75)
- Liph (lipase H)
- Pkp3 (plakophilin 3)
- Sox21 (SRY (sex determining region Y)-box 21)
- Sp6 (trans-acting transcription factor 6)
- Tgm3 (transglutaminase 3, E polypeptide)
- Tmem79 (transmembrane protein 79)

Gene set: MP:0003810 abnormal hair cuticle
